# vascular endothelial cell proliferation

Organism: Mus musculus
Source: Gene Ontology annotations
Aspect: biological process
Evidence codes: IBA biological aspect of ancestor; IMP mutant phenotype

The multiplication or reproduction of blood vessel endothelial cells, resulting in the expansion of a cell population.

Genes annotated directly (3):
- Fam222a (family with sequence similarity 222, member A): acts upstream of or within, IMP PMID:37942611
- Gabrb3 (GABRB3, gamma-aminobutyric acid type A receptor subunit beta 3): acts upstream of or within, IMP (part of angiogenesis) PMID:29086765
- Tgfbr1 (transforming growth factor, beta receptor I): involved in, IBA

Identifier: GO:0101023
Parent terms: is a endothelial cell proliferation
